microRNA set: chr3 315408 323570
Species: Gallus gallus
Database: miEAA, miRBase Cluster precursor

microRNAs (4):
- gga-mir-216a
- gga-mir-216b
- gga-mir-216c
- gga-mir-217
